Nuclear pericentric heterochromatin
Homo sapiens, Enrichr library Jensen COMPARTMENTS

Set type: proteins located in a subcellular compartment
Resource: http://compartments.jensenlab.org/

Genes (16):
HSD3B1, AR, WDR83, VCL, PRAM1, COPZ1, MT-CO1, M6PR, C4A, PORCN, FBXW7, NR3C1, MT-ND1, MT-CO3, PHGDH, C4B
